# blood vessel endothelial cell migration

Organism: Homo sapiens
Source: Harmonizome dataset GO Biological Process Annotations 2023
Set type: biological process
Association: gene-biological process associations from curated gene annotations
Measurement: association by literature curation

The orderly movement of an endothelial cell into the extracellular matrix in order to form new blood vessels during angiogenesis. (Gene Ontology, GO_0043534)

Genes (23):
ADTRP, AKT1, CDH5, CRIPTO, EFNB2, EGR3, EMP2, EPHB4, FGF2, GPLD1, GREM1, ID1, KDR, MIA3, MYH9, NELL1, NR4A1, PIK3R3, ROBO1, SLIT2, SOX18, SRF, VEGFA

Link: http://amigo.geneontology.org/amigo/term/GO_0043534
